Organism: Mus musculus
Source: Alliance of Genome Resources disease annotations
Evidence codes: IEA electronic annotation

Associated genes (1):
- Aldh18a1 (aldehyde dehydrogenase 18 family, member A1): implicated via orthology, IEA based on ALDH18A1 (Hsa)

Disease: hereditary spastic paraplegia 9A
A hereditary spastic paraplegia that has material basis in autosomal dominant heterozygous mutation in the ALDH18A1 gene on chromosome 10q24.
Identifier: DOID:0110824
Synonyms: AD-SPG9A; autosomal dominant complex spastic paraplegia type 9A; autosomal dominant spastic paraparesis; autosomal dominant spastic paraplegia 9A; bilateral cataracts, gastroesophageal reflux, and spastic paraparesis with amyotrophy; cataracts, motor neuronopathy, short stature and skeletal abnormalities
Parent terms: is a autosomal dominant disease; is a hereditary spastic paraplegia; is a cataract; is a Growth Disorders
